Organism: Homo sapiens
Source: miEAA, miRPathDB GO Biological process mature

microRNAs (6):
- hsa-miR-138-5p
- hsa-miR-143-3p
- hsa-miR-146a-5p
- hsa-miR-155-5p
- hsa-miR-199a-5p
- hsa-miR-21-5p

microRNA set: positive regulation of inflammatory response
